Organism: Homo sapiens
Source: ENCORI (starBase), predicted sites supported by Argonaute CLIP-seq

Targets (436):
ABHD3, ABI2, ACAP2, ACOX1, ADGRG6, AFDN, AFF4, AGGF1, ALG9, ANGPT2, ANKRD50, ANKS1B, ANO6, ANP32A, ANP32E, ANTXR1, APC, APH1B, APP, ARB2A, ARF1, ARFGEF3, ARHGAP5, ARID1A, ARMC8,
ARPC2, ARPC5, ARRDC3, ASCC3, ATAD2, ATF2, ATG4C, ATOSB, ATP9A, ATPAF1, ATRNL1, BAZ1B, BCAP29, BCORL1, BDNF, BICD1, BLOC1S6, BLTP1, BLTP2, BMPR2, BNIP2, BRWD1, BTBD7, BZW1, C11orf87,
C18orf32, C3orf38, C5orf24, CACNA2D1, CALD1, CALM3, CAMK2D, CAND1, CAST, CBX5, CCNI, CCNT2, CCNYL1, CDC123, CDC50A, CDH13, CDS2, CDYL2, CEP350, CEP78, CEP97, CERS6, CLASP2, CMTM6, CNOT4,
CNOT6, COPS7A, COPS8, CPSF6, CREBBP, CREBZF, CRK, CRY1, CTDSPL2, CYRIB, DBF4, DCK, DCTN6, DDX20, DDX3X, DLC1, DNAJB14, DNAJC6, DNTTIP2, DOCK10, DR1, DSG2, DST, DUS4L-BCAP29, DYRK1A,
EDEM3, EEA1, EHBP1, EIF1AX, EIF3A, EIF4E, ELMOD1, ENDOD1, EPDR1, ERBIN, ERCC6, ESR1, EXOC5, EXOC8, FADD, FAF2, FAM135A, FAM168B, FAM171B, FAM76B, FAS, FEM1C, FLRT2, FLT1, FNDC3A,
FOXO1, FOXP2, FRS2, FRYL, G2E3, G3BP1, GABRA4, GALNT7, GFPT1, GIGYF2, GLRB, GNPTG, GOLGA4, GOLGB1, GOLIM4, GPHN, GPR176, GRB2, GSTM3, H2AZ2, H3-3B, HAUS8, HELQ, HIC1, HMBOX1,
HMCES, HMGA2, HMGB2, HNRNPA2B1, HOMER1, HSP90AA1, HYCC2, IFIT2, IFT70A, IFT80, IKBIP, ITGB3, JMJD1C, KCMF1, KCNJ3, KDM1B, KHSRP, KLF11, KLF12, KLF5, KLHL31, KLHL42, KMT2C, KPNA3, KPNA4,
KPNA5, KPNB1, LATS1, LDB2, LIFR, LIN54, LIN7A, LMBR1, LNPEP, LNX2, LONP2, LPP, LRRC8C, MAN1A2, MAP9, MATR3, MBNL1, MCFD2, MCL1, MED13L, MET, MICU3, MIS18A, MMS22L, MOB1A,
MPC2, MRPL42, MRPS30, MTRR, MTUS1, MTX3, MXI1, MYCBP2, MYEF2, MYO5A, MYO6, MYSM1, NCEH1, NEK7, NELL2, NFAT5, NFIA, NFIB, NHLRC2, NOLC1, NOVA1, NPIPB5, NR4A2, NRAS, NRP1,
NT5C3A, NUP107, NUP58, OPA1, OPTN, OSBPL11, OSBPL8, OTUD4, OTULIN, OXR1, PABPC4L, PAK2, PAPOLG, PARD3B, PCGF5, PCLO, PCMTD1, PCNP, PCYOX1, PDE4B, PDK4, PDS5A, PEG10, PEG3, PGAP1,
PGAP4, PGM2L1, PHACTR2, PHF20L1, PHF3, PHF6, PHIP, PIK3R1, PMP2, POU2F1, PPIP5K2, PPM1A, PPP1R16A, PPP2R2A, PPP3CA, PPP3CB, PPP4R4, PRELID3B, PREX2, PRKAA1, PRKAA2, PRKAR2B, PRKD3, PROX1, PRP4K,
PRPF40A, PTAR1, PTGR3, PTPN11, PTPN12, PTPN4, QKI, QSER1, RAB12, RAB27B, RAB3GAP1, RAC1, RAD51AP1, RALGPS2, RBFOX2, RBM12B, RBM27, RBPJ, RC3H2, RDH11, REPS1, REPS2, REST, RFX7, RHOA,
RICTOR, RIT1, RNF11, RNF111, RNF135, RNF141, RNF38, RNGTT, ROCK1, RORA, RP2, RPL17-C18orf32, RRAGB, RRBP1, RSF1, RSRC2, RTN3, SACS, SDCBP, SEC14L1, SEC23A, SEC31A, SEC63, SELENOI, SERP1,
SESTD1, SETD2, SGCB, SHANK2, SINHCAF, SLC25A24, SLC25A5, SLC30A1, SLC35A5, SLC35E3, SLC39A10, SLC44A5, SLC5A3, SLC7A1, SLC7A11, SLIT2, SLITRK4, SMG1, SNX30, SOCS4, SORL1, SP1, SPCS3, SPOPL, SPRED1,
SPTLC2, SRSF5, SSX2IP, STAT3, STC1, STEAP2, STIM2, STRAP, STX17, STYX, SUMO1, SUZ12, SYNCRIP, SYTL2, TAF5L, TAOK1, TEAD1, TENM3, TET2, TET3, THAP2, THBS2, TIA1, TIPARP, TMEM181,
TMEM245, TMEM41A, TMTC2, TNFAIP8, TNPO1, TNRC6B, TRDN, TRIM23, TRPS1, TRUB1, TSR1, TTC19, TWSG1, UBE2K, UBQLN2, UBR5, UBXN1, UBXN7, UHMK1, URI1, USP33, USP8, UTY, VBP1, VEGFA,
VPS37A, VTI1A, WASHC4, WDR26, WDR7, YIPF4, YIPF6, YME1L1, YOD1, YTHDF1, YY1, ZBED3, ZBTB10, ZBTB18, ZBTB26, ZBTB34, ZBTB38, ZC3H12C, ZC3H15, ZDHHC13, ZFC3H1, ZKSCAN1, ZMAT3, ZMPSTE24, ZNF148,
ZNF207, ZNF227, ZNF24, ZNF264, ZNF460, ZNF585A, ZNF655, ZNF780A, ZNF84, ZNRF2, ZRANB1

microRNA: hsa-miR-374a-3p
